Compound: Myristicin
Species: Homo sapiens
Database: DSigDB
Evidence: ChEMBL activity

Targets (1):
- CYP3A4 (cytochrome P450 family 3 subfamily A member 4): Potency 10000.0 nM
